Organism: Caenorhabditis elegans
Source: WormBase anatomy annotations

Genes expressed here (6):
- egl-18 (Putative transcription factor egl-18): WBPaper00004833
- elt-6 (Transcription factor elt-6): WBPaper00004833
- hcp-3 (Histone H3-like centromeric protein hcp-3): uncertain, WBPaper00005281
- myrf-2 (Myelin regulatory factor homolog 2, N-terminal): WBPaper00040986
- R144.3 (C2H2-type domain-containing protein): WBPaper00040986
- ten-1 (EGF-like domain-containing protein;Teneurin-1;Tox-GHH domain-containing protein): WBPaper00025239

Structure: ABprppappp
embryonic cell
Identifier: WBbt:0006388
Parent terms: is a embryonic cell
